tRNA methyltransferase activity
Danio rerio, Gene Ontology annotations

Catalysis of the transfer of a methyl group from a donor to a nucleoside residue in a tRNA molecule. The methyl group can be transfered to the nucleobase or to the ribose group of the nucleoside.

Identifier: GO:0008175
Parent terms: is a RNA methyltransferase activity; is a catalytic activity, acting on a tRNA
Child terms with annotated genes: tRNA (uridine) methyltransferase activity (3); tRNA (guanine) methyltransferase activity (10); tRNA (adenine) methyltransferase activity (3); tRNA (cytidine) methyltransferase activity (3)
Aspect: molecular function
Evidence codes: IBA biological aspect of ancestor; IEA electronic annotation

Genes annotated directly (5):
- alkbh8 (alkB homolog 8, tRNA methyltransferase): enables, IEA
- ftsj1 (FtsJ RNA 2'-O-methyltransferase 1): enables, IEA
- trmt5 (tRNA methyltransferase 5): enables, IBA
- tyw2 (tRNA wybutosine-synthesizing protein 2): enables, IBA
- tyw3 (tRNA-yW synthesizing protein 3 homolog (S. cerevisiae)): enables, IBA

Further genes annotated to more specific terms (14):
- trmt10a (tRNA methyltransferase 10A)
- trmt44 (tRNA methyltransferase 44 homolog)
- trmt2b (tRNA methyltransferase 2B)
- trmt1l (tRNA methyltransferase 1-like)
- mettl2a (methyltransferase 2A, methylcytidine)
- tarbp1 (TAR (HIV-1) RNA binding protein 1)
- trmt11 (tRNA methyltransferase 11)
- trmt1 (tRNA methyltransferase 1)
- trmt10c (tRNA methyltransferase 10C, mitochondrial RNase P subunit)
- trmt10b (tRNA methyltransferase 10B)
- nsun3 (NOP2/Sun RNA methyltransferase 3)
- mettl1 (methyltransferase 1, tRNA methylguanosine)
- trmt61b (tRNA methyltransferase 61B)
- trmo (tRNA methyltransferase O)
